microRNA set: CDKL2
Species: Homo sapiens
Database: miEAA, miRTarBase mature

microRNAs (59):
hsa-miR-1243 hsa-miR-1305 hsa-miR-142-5p hsa-miR-181a-2-3p hsa-miR-190a-5p hsa-miR-190b-5p hsa-miR-203a-3p hsa-miR-26b-5p hsa-miR-3201 hsa-miR-335-3p hsa-miR-3973 hsa-miR-431-5p hsa-miR-4436b-5p hsa-miR-4635 hsa-miR-4719 hsa-miR-4791 hsa-miR-520g-3p hsa-miR-520h hsa-miR-548a-5p hsa-miR-548ab hsa-miR-548ad-5p hsa-miR-548ae-3p hsa-miR-548ae-5p hsa-miR-548ah-3p hsa-miR-548aj-3p
hsa-miR-548ak hsa-miR-548am-3p hsa-miR-548am-5p hsa-miR-548ap-5p hsa-miR-548aq-3p hsa-miR-548aq-5p hsa-miR-548ar-5p hsa-miR-548as-5p hsa-miR-548au-5p hsa-miR-548av-5p hsa-miR-548ay-5p hsa-miR-548b-5p hsa-miR-548bb-5p hsa-miR-548c-3p hsa-miR-548c-5p hsa-miR-548d-5p hsa-miR-548h-5p hsa-miR-548i hsa-miR-548j-3p hsa-miR-548j-5p hsa-miR-548k hsa-miR-548l hsa-miR-548o-5p hsa-miR-548w hsa-miR-548x-3p
hsa-miR-548y hsa-miR-559 hsa-miR-5590-3p hsa-miR-607 hsa-miR-6499-3p hsa-miR-6509-3p hsa-miR-654-3p hsa-miR-6750-3p hsa-miR-8054
